Organism: Drosophila melanogaster
Source: FlyBase phenotype annotations (phenotypic class, or the anatomical structure affected)

Genes whose perturbation gives this phenotype (1):
- rn (rotund): rn<tod> PMID:24268416

Phenotype: antennal basiconic sensillum ab10
Small antennal basiconic sensillum innervated by the dendrites of two olfactory receptor neurons, expressing Or49a and Or67a (Couto et al., 2005; Grabe et al., 2016). There are more of these sensilla in females than males (Grabe et al., 2016; Benton et al., 2025).
Identifier: FBbt:00067019
Synonyms: Ab10
Parent terms: is a small basiconic sensillum of antennal segment 3
